# propionic acidemia

Organism: Xenopus tropicalis
Source: Alliance of Genome Resources disease annotations
Evidence codes: IEA electronic annotation

An organic acidemia that involes a nonfunctional propionyl CoA carboxylase affecting conversion of amino acids and fats into sugar for energy.

Associated genes (6):
- b3gat1 (beta-1,3-glucuronyltransferase 1): implicated via orthology, IEA based on glct-3 (Cel)
- b3gat1l (beta-1,3-glucuronyltransferase 1 like): implicated via orthology, IEA based on glct-3 (Cel)
- b3gat2 (beta-1,3-glucuronyltransferase 2): implicated via orthology, IEA based on glct-3 (Cel)
- b3gat3 (beta-1,3-glucuronyltransferase 3): implicated via orthology, IEA based on glct-3 (Cel)
- pcca (propionyl-CoA carboxylase subunit alpha): implicated via orthology, IEA based on PCCA (Hsa), Pcca (Mmu), pcca-1 (Cel)
- pccb (propionyl-CoA carboxylase subunit beta): implicated via orthology, IEA based on PCCB (Hsa)

Identifier: DOID:14701
Synonyms: hyperglycinemia with ketoacidosis and leukopenia; ketotic glycinemia; ketotic glycinemias; ketotic hyperglycinemia; ketotic hyperglycinemias; ketotic II glycinemia
Parent terms: is a organic acidemia; is a amino acid metabolic disorder
